escort cell
Drosophila melanogaster, Alliance of Genome Resources curated wild-type expression

Somatic cell type with squamous morphology found in regions 1 and 2a of the germarium. These cells send out thin cytoplasmic processes which envelop cystoblasts and cysts for several days prior to follicle cell formation. Their extensions move posteriorly with developing cystoblasts, while the cell bodies are stable and do not cross the 2a/2b boundary in the germarium. More posteriorly located escort cells have a higher rate of apoptosis.

Identifier: FBbt:00006049
Synonyms: EC; IGS; inner germarial sheath cell; inner germarium sheath cell; inner sheath cell
Parent terms: is a somatic cell of ovariole; part of germarium

Genes expressed here (16):
- Acf (ATP-dependent chromatin assembly factor large subunit): (adult stage, immunohistochemistry) PMID:26851213; (oogenesis, immunohistochemistry) PMID:26851213
- bab1 (bric a brac 1): (adult stage, in situ reporter) PMID:17013875
- Capr (Caprin): (adult stage, immunohistochemistry) PMID:22493746
- dpp (decapentaplegic): (adult stage, RT-PCR) PMID:14973291; (adult stage, RNA in situ) PMID:26504174
- dsx (doublesex): (adult stage, in situ reporter) PMID:25453558
- gbb (glass bottom boat): (adult stage, RT-PCR) PMID:14973291
- gro (groucho): (oogenesis, immunohistochemistry) PMID:27836963; (adult stage, immunohistochemistry) PMID:27836963
- hh (hedgehog): (adult stage, RNA in situ) PMID:24131631; (adult stage, in situ reporter) PMID:24131631
- Inx2 (Innexin 2): (adult stage, RNA in situ) PMID:22001874
- mir-310 (mir-310 stem loop): (adult stage, in situ reporter) PMID:26801178
- mir-let7 (let-7): (adult stage, RNA in situ) PMID:25661868; (oogenesis, RNA in situ) PMID:25661868
- Notum (notum): (adult stage, in situ reporter) PMID:24131631
- ptc (patched): (oogenesis, in situ reporter) PMID:22509132; (adult stage, in situ reporter) PMID:25680813
- scra (scraps): (adult stage, immunohistochemistry) PMID:19850028
- Su(var)3-3 (Suppressor of variegation 3-3): (oogenesis, immunohistochemistry) PMID:21482791
- wg (wingless): (adult stage, RNA in situ) PMID:24131631
